GO term: positive regulation of ubiquitin-dependent protein catabolic process
Species: Danio rerio
Database: Gene Ontology annotations
Description: Any process that activates or increases the frequency, rate or extent of ubiquitin-dependent protein catabolic process.
Identifier: GO:2000060
Parent terms: is a positive regulation of protein catabolic process; is a regulation of ubiquitin-dependent protein catabolic process
Regulates: positively regulates ubiquitin-dependent protein catabolic process
Child terms with annotated genes: positive regulation of proteasomal ubiquitin-dependent protein catabolic process (15)
Aspect: biological process
Evidence codes: IBA biological aspect of ancestor; IEA electronic annotation

Genes annotated directly (2):
- ccdc22 (CCC complex scaffolding subunit CCDC22): involved in, IBA
- fbxw7 (F-box and WD repeat domain containing 7): involved in, IEA

Further genes annotated to more specific terms (15):
- axin1 (axin 1)
- axin2 (axin 2 (conductin, axil))
- cdc20 (cell division cycle 20 homolog)
- csnk1da (casein kinase 1, delta a)
- csnk1db (casein kinase 1, delta b)
- dda1 (DET1 and DDB1 associated 1)
- fzr1b (fizzy and cell division cycle 20 related 1b)
- gsk3ba (glycogen synthase kinase 3 beta, genome duplicate a)
- gsk3bb (glycogen synthase kinase 3 beta, genome duplicate b)
- klhl40a (kelch like family member 40a)
- klhl40b (kelch like family member 40b)
- pabir2 (PABIR family member 2)
- sirt2 (sirtuin 2 (silent mating type information regulation 2, homolog) 2 (S. cerevisiae))
- socs5b (suppressor of cytokine signaling 5b)
- trib1 (tribbles pseudokinase 1)
